# apolipoprotein A-I-mediated signaling pathway (GO:0038027)

Organism: Homo sapiens
Source: miEAA, GO Annotations mature

microRNAs (1):
- hsa-miR-33a-5p
